Gene list: PMC7672319-mmc2.xlsx-Stemness MSigDB62sel gmx-KORKOLA SEMINOMA DN
Species: Homo sapiens
Database: Enrichr library Rummagene signatures
Study: PMC7672319
Set type: gene sets mined from supplementary tables of open-access papers
Resource: https://rummagene.com/

Labelled down (11):
- ACRBP (acrosin binding protein)
- ATF7IP (activating transcription factor 7 interacting protein)
- CAPZA3 (capping actin protein of muscle Z-line subunit alpha 3)
- CLEC12B (C-type lectin domain family 12 member B)
- DNAI7 (dynein axonemal intermediate chain 7)
- GSG1 (germ cell associated 1)
- H2AJ (H2A.J histone)
- LRRC23 (leucine rich repeat containing 23)
- PLCZ1 (phospholipase C zeta 1)
- RASSF8 (Ras association domain family member 8)
- SOX5 (SRY-box transcription factor 5)
